Organism: Homo sapiens
Source: GeneSigDB
Tissue: Head and Neck Cancer
Study organism: Human
Platform: affy_U133Plus2
Source paper: PMID 18679425, Table31

Genes (19):
ALG13, ARMCX5, ATP2B4, BLTP3A, CCDC43, DHX35, FLOT2, GPRASP2, GPRASP3, GUK1, HSD17B12, KRT17, LAMB3, PSMD10, VAMP7, YIPF6, ZNF518B, ZNF711, ZNF77

Signature: HeadandNeck_Rickman08_19genes
Table 3 List of the 19 genes that were used to construct the four-gene model (shown in grey) Abbreviation: FC  fold change. The table gives the gene names  the Cox log-rank P-values for the S1' (training) and S1'+S2' (total) populations  the fold change (FC) based on M/NM for the total population  Entrez gene and RefSeq identifiers and chromosomal locations.
